GO term: positive regulation of macrophage colony-stimulating factor production
Species: Homo sapiens
Database: Gene Ontology annotations
Description: Any process that activates or increases the frequency, rate or extent of macrophage colony-stimulating factor production.
Identifier: GO:1901258
Synonyms: activation of M-CSF production; positive regulation of M-CSF production; up regulation of M-CSF production; up regulation of macrophage colony-stimulating factor production; up-regulation of M-CSF production; up-regulation of macrophage colony-stimulating factor production
Parent terms: is a positive regulation of cytokine production; is a regulation of macrophage colony-stimulating factor production
Regulates: positively regulates macrophage colony-stimulating factor production
Child terms with annotated genes: positive regulation of granulocyte colony-stimulating factor production (4)
Aspect: biological process
Evidence codes: IEA electronic annotation; ISS sequence or structural similarity

Genes annotated directly (1):
- ISL1 (ISL LIM homeobox 1): involved in, ISS; IEA

Further genes annotated to more specific terms (3):
CD34, LILRA2, TSLP
